GO term: co-receptor binding
Species: Drosophila melanogaster
Database: Gene Ontology annotations
Description: Binding to a coreceptor. A coreceptor acts in cooperation with a primary receptor to transmit a signal within the cell.
Identifier: GO:0039706
Parent terms: is a protein binding
Aspect: molecular function
Evidence codes: IPI physical interaction

Genes annotated directly (1):
- Ir84a (Ionotropic receptor 84a): enables, IPI with Ir8a PMID:21220098
